positive regulation of establishment of endothelial barrier
Gallus gallus, Gene Ontology annotations

Any process that activates or increases the frequency, rate or extent of establishment of endothelial barrier.

Identifier: GO:1903142
Synonyms: up regulation of establishment of endothelial barrier; up-regulation of establishment of endothelial barrier; upregulation of establishment of endothelial barrier
Parent terms: is a positive regulation of endothelial cell development; is a regulation of establishment of endothelial barrier
Regulates: positively regulates establishment of endothelial barrier
Aspect: biological process
Evidence codes: IBA biological aspect of ancestor; IEA electronic annotation

Genes annotated directly (4):
- ADD1 (adducin 1): involved in, IBA; IEA
- CDH5 (cadherin 5): involved in, IEA
- CLDN5 (claudin 5): involved in, IEA
- S1PR2 (sphingosine-1-phosphate receptor 2): involved in, IEA
